Kinase: Akt2 (Akt serine/threonine kinase 2)
Species: Mus musculus
Database: PTMsigDB
Category: kinase substrate sites curated by PhosphoSitePlus

Substrates and sites (7):
- Q9Z1S8: T388; S211
- Myo5a (myosin VA): S1650
- Pitx2 (paired-like homeodomain transcription factor 2): T90
- Ppargc1a (peroxisome proliferative activated receptor, gamma, coactivator 1 alpha): S570
- Stxbp4 (syntaxin binding protein 4): S99
- Sox9 (SRY (sex determining region Y)-box 9): S181
- Sik2 (salt inducible kinase 2): S358
